Organism: Rattus norvegicus
Source: miEAA, GO Annotations indirect mature

microRNAs (1):
- rno-miR-221-5p

microRNA set: receptor-mediated virion attachment to host cell (GO:0046813)
